NR1I2 (nuclear receptor subfamily 1 group I member 2)
Homo sapiens, ChEA3 tissue library, urinary

Content: genes co-expressed with the factor in samples of this tissue

Co-expressed genes (300):
RPL23AP22, GC, CYP2C19, ST8SIA3, CCDC141, RP11-405P11.1, SLC26A3, CCKAR, RP11-400G3.3, TM4SF4, RP11-464I4.1, CYP2C58P, GREM2, BAAT, RP11-692C24.3, ANXA13, APOB, FGF19, MUC5B, CYP2C8, ONECUT1, SLC47A1P1, FKBP1AP2, CAB39P1, FYTTD1P1,
MUCL3, RP11-134C1.1, RP11-522B15.1, RP11-358D17.1, CHST4, LGALS4, RPL24P8, MOGAT1, C6, CNTNAP5, CYP2C9, MAS1L, RP11-467I20.4, PON1, RP11-1267H10.1, SLC17A4, OR2U1P, CTNND2, NPC1L1, GLP2R, F9, SYT2, MYOM1, FAM177B, CHRDL2,
RP11-404G16.2, DLGAP1, SLC5A1, NMNAT2, IGSF10, CPB2, MS4A8, B3GALT2, ANXA4, PLD1, SH3D19, MESTP4, CARNS1, CTA-298G8.2, RP11-509P12.1, DMD, AKAP6, GYS2, BTNL8, C9, SLC38A11, SORBS1, CADPS, RP11-301A5.2, RP11-379I19.2,
OTC, HMGB3P32, MBL2, AKR1C4, RP11-312P21.2, ADRA2A, MRPS36P4, PPP1R12B, PSMC1P9, ITIH2, RP13-644M16.3, HTR4, OR2B4P, GASK1A, ABI3BP, SLC6A20, RBM22P5, RP11-1319K7.1, RP11-195E2.2, TF, DMAC1P1, VNN1, CCDC3, AFF2, SF3A3P2,
CYP2E1, RP11-430H12.2, RP11-795J1.2, RPL5P4, RP11-35N6.6, RP11-400G3.5, OR56B1, SOX5, ALDH7A1P1, GABRA4, F5, CPS1, RP11-112L18.1, FCER1A, TXNP5, MUC13, CTD-2343P13.1, BOLA3P1, MYO1A, RP11-550A9.1, NFIA, OR2G1P, RP11-690D19.4, ANO3, POPDC2,
BTNL3, RP11-647P12.2, PRSS48, RUNX1T1, AMBP, RP11-501M7.1, ARPC3P2, RP11-327P2.7, PLCZ1, C8A, ARG1, LHCGR, HDAC4, AKR7L, SLC19A3, RP11-485O14.1, SYNPO2, GAPDHP47, RAB3C, RP11-301G23.1, HRG, C9orf152, GIMD1, CTD-2339M3.1, OFD1P17,
MED28P3, TMCO5A, SULT1C3, SPACA5, MUC6, RP3-399J4.4, VIL1, RPSAP67, RP11-548H18.2, NSRP1P1, VTN, PCDHAC2, PZP, RYR2, PNPT1P1, CYP3A4, APOD, RP11-144C15.1, AIG1P1, ADGRD1, MFAP4, GABRG1, KLKB1, CD1E, SLC28A2,
MTND4P20, TRAJ30, RP5-1052I5.2, RP11-52B19.1, TMEFF2, HINT2P1, CFHR1, STIM2, RP11-311D14.1, CHRM2, C8B, AC092159.1, P2RY14, FMO6P, MTND4P19, AC008173.1, RP11-163G10.2, MUC3A, AC000111.4, SPARCL1, AC005351.1, RP11-359P18.8, CADM2, PHB1P2, RGPD3,
APOA2, TNN, RP11-448G4.2, PSMD8P1, SCB-64M4.1, ANGPTL1, NXF3, RPL7L1P10, RP11-98H4.1, RPL23AP35, RP5-1092L12.2, ESYT3, CCNG1P1, PIK3C2G, ACKR4, HMGB1P11, SLC18A2, PCDHAC1, DGKG, TSEN15P2, RP11-272L13.4, AC000374.1, FHL5, RP11-275F13.3, SERBP1P3,
ETV1, RGPD1, TAT, GAB1, GOLGA5P1, RP4-631H13.6, DISP1, FBXO32, C10orf71, ABCA8, PTCH1, RP11-52I18.1, FSHR, PCDHGA5, RP4-800M22.2, RP11-512F24.1, CX3CR1, ELOBP3, RPL7P14, SGO1P1, AC011242.5, KCTD9P5, AC009506.2, AADACL3, FAM133DP,
ADCYAP1R1, GAPDHP59, NPM1P45, ATXN7L1, CDH12P2, HJV, NHSL2, BCAS2P2, CYBRD1, NPY6RP, ATP1B1P1, RP11-244H3.4, SH3RF2, ALB, TACR1, GABRB3, BNC2, CA1, CDC42P6, ITPR1, AC007256.5, CTD-2265D6.2, CDC42BPA, ZBTB20, RSL24D1P8,
SLC2A14, RP5-1003J2.4, P2RY13, QTMAN, HLF, MEPE, CTD-2104P17.1, BCO2, HSPE1P19, PPARGC1A, UBE2CP3, PON3, ROPN1, A1CF, RP5-1198O20.5, ADAM28, ST13P15, LDHAL6EP, COX6CP13, SERPINA7, RP11-668G10.2, IVNS1ABP, KCNA2, LINC00328-2P, CYP4V2
